# SMN complex

Organism: Homo sapiens
Source: HGNC gene groups

The SMN complex is essential for the biogenesis of spliceosomal snRNP particles, which are required for splicing of nuclear pre-mRNAs. Through its binding to specific sequences in the snRNAs, the SMN complex surveys the correct identity of the target RNAs and facilitates snRNP assembly. References: PMID:17381311, PMID:17178713, PMID:26828962.

Members (3):
- SMN1 (survival of motor neuron 1, telomeric)
- SMN2 (survival of motor neuron 2, centromeric)
- STRAP (serine/threonine kinase receptor associated protein)

Further genes annotated to more specific terms (7):
- DDX20 (DEAD-box helicase 20)
- GEMIN2 (gem nuclear organelle associated protein 2)
- GEMIN4 (gem nuclear organelle associated protein 4)
- GEMIN5 (gem nuclear organelle associated protein 5)
- GEMIN6 (gem nuclear organelle associated protein 6)
- GEMIN7 (gem nuclear organelle associated protein 7)
- GEMIN8 (gem nuclear organelle associated protein 8)

Identifier: HGNC group 1500
Child terms with annotated genes: Gemins (GEMIN) (7)
